# Neuronal Heterotopia

Organism: Homo sapiens
Source: Harmonizome dataset DisGeNET Gene-Disease Associations
Set type: disease
Association: gene-disease associations curated from genetic association studies
Measurement: genetic association by data aggregation from genome-wide association and other genetic association studies

Genes (66):
- SASS6 (SAS-6 centriolar assembly protein)
- POMK (protein O-mannose kinase)
- TPO (thyroid peroxidase)
- TMEM107 (transmembrane protein 107)
- PHC1 (polyhomeotic homolog 1)
- POMT2 (protein O-mannosyltransferase 2)
- MPDZ (multiple PDZ domain crumbs cell polarity complex component)
- MTOR (mechanistic target of rapamycin kinase)
- CEP135 (centrosomal protein 135)
- TAF13 (TATA-box binding protein associated factor 13)
- POMT1 (protein O-mannosyltransferase 1)
- WDR62 (WD repeat domain 62)
- TUBB2B (tubulin beta 2B class IIb)
- NCAPD3 (non-SMC condensin II complex subunit D3)
- ANKLE2 (ankyrin repeat and LEM domain containing 2)
- KATNB1 (katanin regulatory subunit B1)
- GPSM2 (G protein signaling modulator 2)
- EPG5 (ectopic P-granules 5 autophagy tethering factor)
- LAMA1 (laminin subunit alpha 1)
- HYLS1 (HYLS1 centriolar and ciliogenesis associated)
- FAT4 (FAT atypical cadherin 4)
- KANSL1 (KAT8 regulatory NSL complex subunit 1)
- PYCR2 (pyrroline-5-carboxylate reductase 2)
- PEX1 (peroxisomal biogenesis factor 1)
- COPB2 (coat protein complex I subunit beta 2)
- FKRP (fukutin related protein)
- CEP63 (centrosomal protein 63)
- CELSR2 (cadherin EGF LAG seven-pass G-type receptor 2)
- KNL1 (kinetochore scaffold 1)
- CPAP (centrosome assembly and centriole elongation protein)
- CYP19A1 (cytochrome P450 family 19 subfamily A member 1)
- USP18 (ubiquitin specific peptidase 18)
- AKT1 (AKT serine/threonine kinase 1)
- B3GNT1
- FGFR3 (fibroblast growth factor receptor 3)
- CIT (citron rho-interacting serine/threonine kinase)
- H3-3A (H3.3 histone A)
- DCHS1 (dachsous cadherin-related 1)
- CDK6 (cyclin dependent kinase 6)
- STIL (STIL centriolar assembly protein)
- TUBA1A (tubulin alpha 1a)
- MED12 (mediator complex subunit 12)
- GMPPB (GDP-mannose pyrophosphorylase B)
- ALG11 (ALG11 alpha-1,2-mannosyltransferase)
- FLNA (filamin A)
- POMGNT1 (protein O-linked mannose N-acetylglucosaminyltransferase 1 (beta 1,2-))
- LAMB1 (laminin subunit beta 1)
- ERMARD (ER membrane associated RNA degradation)
- EML1 (EMAP like 1)
- FKTN (fukutin)
- STX7 (syntaxin 7)
- PTEN (phosphatase and tensin homolog)
- CEP152 (centrosomal protein 152)
- DCX (doublecortin)
- ASXL1 (ASXL transcriptional regulator 1)
- SMUG1 (single-strand-selective monofunctional uracil-DNA glycosylase 1)
- MCPH1 (microcephalin 1)
- BLTP1 (bridge-like lipid transfer protein family member 1)
- CDK5RAP2 (CDK5 regulatory subunit associated protein 2)
- ASPM (assembly factor for spindle microtubules)
- OFD1 (OFD1 centriole and centriolar satellite protein)
- MFSD2A (MFSD2 lysolipid transporter A, lysophospholipid)
- KIF14 (kinesin family member 14)
- TRAPPC14 (trafficking protein particle complex subunit 14)
- CRPPA (CDP-L-ribitol pyrophosphorylase A)
- DNAAF4 (dynein axonemal assembly factor 4)

Link: https://www.disgenet.org/browser/0/1/0/C0266491
